Set: SIRPG
Species: Homo sapiens
Database: Harmonizome dataset Pathway Commons Protein-Protein Interactions
Description: signal-regulatory protein gamma. The protein encoded by this gene is a member of the signal-regulatory protein (SIRP) family, and also belongs to the immunoglobulin superfamily. SIRP family members are receptor-type transmembrane glycoproteins known to be involved in the negative regulation of receptor tyrosine kinase-coupled signaling processes. Alternatively spliced transcript variants encoding different isoforms have been described. [provided by RefSeq, Jul 2008] (NCBI Entrez Gene Database, 55423)
Link: http://www.ncbi.nlm.nih.gov/gene/55423
Set type: interacting protein
Association: protein-protein associations from low-throughput or high-throughput protein-protein interaction data
Measurement: association by data aggregation

Genes (2):
CD47, UBC
